lamellipodium organization
Homo sapiens, miEAA, miRPathDB GO Biological process mature

microRNAs (14):
hsa-miR-155-5p hsa-miR-3529-3p hsa-miR-29b-3p hsa-miR-548ay-3p hsa-miR-663a hsa-miR-34a-5p hsa-miR-218-5p hsa-miR-29a-3p hsa-miR-224-5p hsa-miR-143-3p hsa-miR-214-3p hsa-miR-1-3p hsa-miR-125a-5p hsa-miR-548at-3p
